Organism: Homo sapiens
Source: ChEA3 tissue library, urinary
Content: genes co-expressed with the factor in samples of this tissue

Co-expressed genes (300):
TEX19, HLA-K, FOXE1, PCSK9, HCG4B, STAG3, IGFN1, HLA-H, ICAM5, ARHGAP40, ISM1, PRSS53, SLCO4A1, TPCN1, CPD, YBX2, SYCP2, QPCTL, SLC22A31, SLN, ACTG1P4, IL23A, DRC10, TPRA1, SMC1B,
UNC13A, ADRB2, LRRN4, ZDHHC7, TMEM74B, LONRF2P1, SPEG, OR1R1, SCARF1, RBCK1, INHBE, PLCB4, MTSS2, GPR143, TNFSF9, MDGA2, OR3A2, AMPD2, CTD-2192J16.22, CHKB-CPT1B, HKDC1, FHOD1, CEP250, TRIM46, WFDC10B,
UGCG, TCAM1P, HS3ST3A1, EPHB1, ITGA3, RP11-302I18.1, NPC1, TMEM178B, PBX4, RUNX2, DUSP5P1, C10orf55, PPFIA4, MTCYBP16, DLL3, CPNE7, LRRC8E, L1CAM, NFKBIZ, GPR156, ASIC1, FAM20C, MICB, CHRDL1, ADCY8,
PTGER2, SLC43A3, ASAP3, PLEKHG4, CNTNAP1, SCD, CBX8, VGF, ZNF783, SHOX2, WFDC3, KCNS3, TLE1, PNPLA3, LTBP4, MAT2A, MMD, SLC9A5, SPANXN1, CLEC11A, SREBF2, HSPA5, MNMIP1, PSG1, KCNH1,
TM9SF4, C14orf39, LDLR, HSD17B7P2, XKR7, GPC2, AK5, AGRN, ANGPTL4, SIGLEC15, IGSF8, NDUFB2P1, ENO2, RPL12P8, MGAT5B, TDRD10, BCHE, LINC00265-3P, ZNF608, TDRD9, ITPKA, TBX15, LOXL2, ZNF541, MAPK12,
GRIK5, ARB2BP, PRKRIP1, PDIA4, NPTXR, KIF21B, PPP1R3G, SEZ6L2, SGSH, GRIPAP1, MEIOB, PDIA5, CTD-2054N24.1, DSCAML1, GGT7, ANKZF1, AMIGO2, DUSP10, CEBPB, A3GALT2, TRIP10, TNFRSF18, DUSP8P1, ARFGAP1, QSOX2,
KCNS1, NHS, DNM1, HEG1, PDP1, CAMK2N2, CSH2, RTN4R, SBK2, CH17-431G21.1, ARL4C, TRIB3, FKBP10, PVR, MOGS, MMP15, PFKFB4, GTPBP2, PTGFRN, RP11-175P19.2, RP11-483E23.4, LRRC20, CRIPTOP2, LAMP2, NKX2-4,
P3H3, MLPH, SMOX, CALR, CITED2, PPP2R5A, PODXL2, LRSAM1, RP11-261C10.7, SSC5D, DAGLB, TNIK, LAPTM4B, HM13, FAM3C2P, GPAT2, TP53BP2, TMEM39A, TLE1P1, KREMEN2, RPL21P111, AC090945.1, RP11-266E8.2, CASK, MSL2,
MCU, STX16, ELOVL6, PDIA6, KCNMA1, BTN2A2, MID1IP1, TNNT1, AC008268.2, P4HA2, TRPC4AP, FUCA1, EMC1, FAM90A4P, MEGF9, FHDC1, ACTR5, RP11-196G11.1, CLSTN1, SLC16A3, TOP3B, HIF1A, TNFRSF8, EDEM2, RPL12P33,
ANO9, P4HB, LRP12, RP11-100G15.7, CARD19, KIAA0513, ENTPD6, RPSAP39, ERLIN1, DCAF12L2, GDF15, PCDHGA7, CDCP1, MAPK11, LLNLF-173C4.1, RP4-669L17.8, NABP1, LAMC3, RP11-5A19.5, B3GNT4, LRP8, RAB4B-EGLN2, ZBTB18, RTN4RL2, SLC25A5P1,
VCL, TMEM44, RP11-1148O4.1, MAP3K9, GPR150, HSP90B3P, XXBAC-BCX105D18.9, ATG16L2, FOXO6, GPR45, KRT79, PPP4R1L, SLC20A1, KIAA0319L, RPS3AP9, HLF, WASH4P, SLC4A3, LLNLF-176F2.1, STK32B, GRN, GAPDHP69, EREG, MICAL3, KCNQ3,
OTX1, OXCT2, SPMAP2, DNAJB12, DNAJB11, RPL37AP8, RTEL1-TNFRSF6B, ATP2A2, SEMA3A, FRMPD2B, EEF1A2, RP11-458F8.3, IQSEC2, VEGFA, FOXG1, SYNGR3, TTLL6, SNAPC1, SYTL3, SH2D5, EEF1A1P22, RP11-170M17.2, GGTLC4P, AL034550.1, LSM14B

Transcription factor: IRX4 (iroquois homeobox 4)
